# glycerophospholipid catabolic process

Organism: Danio rerio
Source: Gene Ontology annotations
Aspect: biological process
Evidence codes: IBA biological aspect of ancestor

The chemical reactions and pathways resulting in the breakdown of glycerophospholipids, any derivative of glycerophosphate that contains at least one O-acyl, O-alkyl, or O-alkenyl group attached to the glycerol residue.

Genes annotated directly: involved in, IBA (6):
- gdpd3b (glycerophosphodiester phosphodiesterase domain containing 3b)
- pla2g4aa (phospholipase A2, group IVAa (cytosolic, calcium-dependent))
- pla2g4ab (phospholipase A2, group IVAb (cytosolic, calcium-dependent))
- pla2g4c (phospholipase A2, group IVC (cytosolic, calcium-independent))
- si:ch73-55i23.1 (si:ch73-55i23.1)
- smpd4 (sphingomyelin phosphodiesterase 4)

Further genes annotated to more specific terms (2):
abhd12, si:ch211-117n7.6

Identifier: GO:0046475
Synonyms: glycerophospholipid breakdown; glycerophospholipid catabolism; glycerophospholipid degradation; phosphoglyceride catabolic process; phosphoglyceride catabolism
Parent terms: is a glycerophospholipid metabolic process; is a phospholipid catabolic process; is a glycerolipid catabolic process
Child terms with annotated genes: phosphatidylserine catabolic process (2)
